Disease: Heimler syndrome 1
Species: Danio rerio
Database: Alliance of Genome Resources disease annotations
Description: A peroxisomal biogenesis disorder that is characterized by sensorineural hearing loss, generalised enamel hypoplasia of the permanent dentition with normal primary dentition, and nail defects and has material basis in homozygous or compound heterozygous mutations in the PEX1 gene on chromosome 7q21.
Identifier: DOID:0080623
Synonyms: bilateral sensorineural hearing loss, enamel hypoplasia and nail defects; Deafness Enamel Hypoplasia Nail Defects; Hearing Loss, Sensorineural, With Enamel Hypoplasia And Nail Defects; Heimler syndrome; HMLR1; PBD1C
Parent terms: is a autosomal recessive disease; is a peroxisomal biogenesis disorder; is a sensorineural hearing loss; is a amelogenesis imperfecta; is a Malformed Nails
Evidence codes: IEA electronic annotation

Associated genes (1):
- pex1 (peroxisomal biogenesis factor 1): implicated via orthology, IEA based on PEX1 (Hsa)
